Organism: Mus musculus
Source: MSigDB 2026.2.Mm, Mammalian Phenotype Ontology

Members (45):
Adcy3, Atp1a2, B3gnt2, Bdnf, Cacna1c, Calhm2, Ccdc141, Cd47, Crhr2, Crtc1, Csmd1, Dctn1, Dgcr8, Dhrs4, Disc1, Drd1, Gabrd, Gpr156, Gpr26, Gsk3b, Htr1a, Il6, Kmo, Maged1, Men1,
Nr4a2, Pawr, Pdlim5, Per3, Ptprt, Rln3, Serpina6, Sigmar1, Sirpa, Slc17a5, Slc17a7, Slc6a2, Slc6a4, St3gal4, Tafa5, Tnnc1, Trhr, Ttll7, Vrk2, Zfyve27

Gene set: MP_BEHAVIORAL_DESPAIR
depression assayed by reduced escape attempts and/or immobility when placed in a stressful situation such as a forced swim test or a suspension test; or failure to seek pleasurable stimuli
Exact source: MP:0002573
